Organism: Mus musculus
Source: Mouse Genome Informatics, Mammalian Phenotype annotations of single-gene genotypes

Genes whose perturbation gives this phenotype (3):
- Atp7a (ATPase, copper transporting, alpha polypeptide): Atp7a<Mo-ms>/Y PMID:20831904; Atp7a<Mo-ms>/Y PMID:11534785; Atp7a<Mo-blo>/Y PMID:6685755; 2 more
- Atp7b (ATPase, copper transporting, beta polypeptide): Atp7b<tx>/Atp7b<tx> PMID:8040371
- Slc31a2 (solute carrier family 31, member 2): Slc31a2<tm1.1Djt>/Slc31a2<tm1.1Djt> PMID:24167251

Phenotype: increased kidney copper level
a greater accumulation of copper in the kidney tissue compared to controls
Identifier: MP:0010243
Synonyms: increased renal copper level
Parent terms: is a abnormal kidney copper level; is a increased copper level
